CTD Gene-Disease Associations
Organism: Homo sapiens
Source: Harmonizome
Disease-gene interactions from manually curated literature

HLA-DQB1, HLA-DQA1 (Esophageal Achalasia; An esophageal disease that is characterized by an inability of the esophagus to move food toward the stomach resulting from the lower esophogeal sphincter not fully relaxing during swallowing. (Human Disease Ontology, DOID_9164))
DELYQ11 (Sertoli cell-only syndrome, Y-linked)
RYR2 (Arrhythmogenic Right Ventricular Dysplasia, Familial, 2)
TBCE (Hypoparathyroidism-retardation-dysmorphism syndrome)
RET (Thyroid cancer, medullary)
CASQ2 (VENTRICULAR TACHYCARDIA, CATECHOLAMINERGIC POLYMORPHIC, 2)
DCAF4 (Carcinoma, Merkel Cell)
HPP1, KITLG (HYPERPIGMENTATION WITH OR WITHOUT HYPOPIGMENTATION, FAMILIAL PROGRESSIVE)
PSEN1, PSENEN, NCSTN (Hidradenitis suppurativa, familial)
OPA2 (OPTIC ATROPHY 2)
CCR5 (West Nile Fever; A viral infectious disease that results_in infection, has_material_basis_in West Nile virus, which is transmitted_by Culex and transmitted_by Aedes mosquitoes. The infection has_symptom fever, has_symptom sore throat, has_symptom headache, has_symptom body ache, has_symptom nausea, has_symptom maculopapular rash and has_symptom vomiting. (Human Disease Ontology, DOID_2366))
ALAD (Porphyria, Acute Hepatic)
PPT1 (Ceroid Lipofuscinosis, Neuronal, 1)
TRIOBP (Deafness, Autosomal Recessive 28)
FGD4 (Charcot-Marie-Tooth Disease, Type 4H; Charcot-Marie-Tooth disease, type 4H (CMT4H) is a demyelinating CMT peripheral sensorimotor polyneuropathy (Orphanet Rare Disease Ontology, Orphanet_99954))
RNF168 (Riddle Syndrome)
RYR1 (Malignant Hyperthermia; A genetic disease that is characterized by a drastic and uncontrolled increase in skeletal muscle oxidative metabolism, which overwhelms the body's capacity to supply oxygen, remove carbon dioxide, and regulate body temperature. (Human Disease Ontology, DOID_8545))
TMEM67 (Joubert syndrome 6)
MCEE (Methylmalonyl-CoA Epimerase Deficiency)
GATA1 (THROMBOCYTOPENIA, X-LINKED, WITH OR WITHOUT DYSERYTHROPOIETIC ANEMIA)
PCAP (Prostate Cancer, Hereditary, 8)
TIA1 (Welander distal myopathy, Swedish type)
BRAF (NOONAN SYNDROME 7)
POU4F1, MTHFR (Cervical Intraepithelial Neoplasia)
AIFM1 (COMBINED OXIDATIVE PHOSPHORYLATION DEFICIENCY 6)
DSC2 (Arrhythmogenic Right Ventricular Dysplasia, Familial, 11)
ALDH16A1, HPRT1 (Gout, HPRT-Related)
ENPP1 (Hypophosphatemic Rickets, Autosomal Recessive, 2)
CASK (Mental Retardation And Microcephaly With Pontine And Cerebellar Hypoplasia)
FAME3 (Epilepsy, Familial Adult Myoclonic, 3)
